Gene list: Ataxia
Species: Homo sapiens
Database: Harmonizome dataset DisGeNET Gene-Disease Associations
Link: https://www.disgenet.org/browser/0/1/0/C0750937
Set type: disease
Association: gene-disease associations curated from genetic association studies
Measurement: genetic association by data aggregation from genome-wide association and other genetic association studies

Genes (549):
IL17RA HSPA1B TIMELESS CFTR ATXN1 HIF1A COQ8A TG STK11 CDKN2A UVRAG SYT14 ITPR1 GYPE ATXN1L PRPF8 CASP8 ZC3H12D H4C11 TOP2A IRS1 MARS1 IFNB1 MTCP1 SMAP2
STAT5B H4C9 WRAP53 TDP1 TP53 COPRS VEGFA PDIK1L SUMF2 MTHFR LHCGR ZNF148 SNX14 ACE2 MYC ENAH KLRK1 EXO1 MUC5AC ZFP36 CREBBP FGF3 RAG1 GRID2 SLC1A5
PNPLA6 FGF21 MDM2 DCBLD2 SLC15A1 RBM45 WDR35 TSEN54 BMI1 AFP PIK3CG IFNA13 DRD2 APOC3 PSMC6 HLA-DQB1 IL1A TP53BP1 TBXAS1 TOP1 H4C8 FGF23 SLC5A5 DHFR CWF19L1
MUC1 KAT5 RRS1 DYNC2H1 KCND3 GUCA1A XYLT2 TAPBPL PRKACG UBE3C GYPB PLEKHG4 NLRP2 ISG15 APLN RNF170 CNTN4 PDHA1 FGF8 MTCL1 NCOR2 AIPL1 GJB1 PCBP4 RPE65
RAB24 CRH TMEM196 VWA3B ANGPT1 PRSS1 DLL1 ATXN7 CAPN1 PSME3 VPS51 PLA2G6 BRCA2 GLO1 ATM IL10 KIAA0753 AGT HAVCR1 HSD17B4 RELN CCDC88C NHEJ1 CDK20 SLC12A9
COQ4 FOXO3 TCF4 CACNA1G ARHGAP24 NFASC PAG1 SNRPN ELOVL4 LOC102724334 CASP9 DPYD CSF1R H4C16 IGH ACACA OGA FBN1 TM7SF2 C9orf72 CDC25C CKAP4 PARP10 GLYAT IGFALS
DNMT1 MMP9 CNKSR3 CHEK1 CTLA4 ATXN2 EDN1 GRIA4 PLA2G1B BLM GADD45A TRB SLC30A8 NUP43 IL2RG VAMP1 CD38 RPS6KA3 DECR1 IFNA1 IFT80 FANCD2 PCNA TRAT1 FGF2
GTF2H4 TNF SLC52A2 PIK3R5 ANGPT2 PIK3CD RAI1 SMC1A ATXN3 FSIP1 BUB1B LOX PPARG BRCA1 AR RUBCN TBP AGTR1 STAT3 PPP2R2B PRKN PPM1D TRPC3 MUC4 LTC4S
ULBP2 H4C6 FLCN XRCC1 F9 PAH KCNC3 SYP INTU CTNNB1 TAS2R38 SETD2 ARHGEF5 WDR19 NDUFAB1 ENPP2 OGG1 KIF1C ETV6 H4C2 PLA2G2A AKT1 ATP2B3 APOB HSPA5
EGF FCER1G TERF1 SETX KRAS NFE2L2 ABCD1 MMP2 SLC38A1 RAB1A HESX1 TP73 SOD1 FANCC SCYL1 SESN2 APEX1 FGF14 FOSL1 CAV1 FAS POTEF CLSPN OPN1LW CYP2E1
ACTB ELANE MSH2 TRG RAG2 MME COL26A1 BRAF TDP2 GPR132 CDK2 TP63 MUC5B NFAT5 FOS H4C14 NBN TBXA2R PRKDC RBM17 CENPV BAX GFI1 CCNB2 BMP1
SGCA CD40 TRA SLC22A2 IFT172 IL1B WFS1 RANBP9 FANCA XPA DNAJC3 STUB1 IGF1 TFRC ALAS2 SLFN11 TTC19 XRCC5 PTGDR2 APOA1 TTBK2 SDHA SYNE1 KCNA1 MAS1
KIF1A CCL24 CXCL8 SLC30A10 ELOVL5 CDK1 EIF4E DTD1 ETV1 GFAP H4C13 TH GRM1 SNAP25 TNFSF10 TPO CD5L RNPC3 ERBB2 AGTR2 BUB1 HINFP BIRC2 F13A1 RGS2
SERPINC1 SCN8A IRS2 C11orf65 NEIL3 ATRIP VPS13D ETS1 FOXC1 APP H4C12 LOC102724971 EPHB2 FXN GABPA H4C1 TWNK FLT3 BIRC3 TPP1 PTCH1 FMR1 NOP56 CXCL1 H2AX
WWOX PTGS1 PEX6 LBR SERPINA1 NEFL STS PDYN LRRK2 CES1 MMP3 RAD51 E2F3 PARP1 CIC RET MGMT FGF10 SPG7 ANO10 TYR NPAT HOXD13 GYPA BMS1
TYMS PUM1 PDHB CYP2D6 PDLIM7 KPNA4 IYD NABP2 MBD2 HPRT1 DCK HLA-DRB3 HSPA4 CHEK2 THY1 SACS CCDC6 GJC2 PRPS1 CCNB1 BEAN1 PIK3CB COQ2 ISCU MARS2
SNCA HTT SUMF1 CYSLTR1 SRR CEL NFS1 TERT CRYAB PIK3CA SH3BP4 SOAT1 UCHL3 FGF20 ATR TK2 VHL TGM6 COMMD3-BMI1 GSTP1 MRE11 C12orf75 PLAT TCL1A SPINK1
ATXN10 CAT RASGRF1 SLC2A1 CANT1 PRNP TCL1B IL4 PSMB6 ELF2 G6PD GAA PLK1 SIL1 TRIM29 LIG3 IL22 H4C15 HERPUD1 LYRM4 BCL2 LIG1 GH1 SLC6A12 TGFB1
BIK OR2AG1 TREH H2BC12L FABP1 CACNA1A NCAM1 JPH3 DLG4 EZH2 CD69 CASP1 TSHR CSN2 CRYGD ITGA2B CUL5 NPPA LOC102723407 ATN1 FGF9 PSMB9 RNF168 ALOX5 ARSA
SSB NOS3 TRIO NME1 RAD50 AAAS CASP3 ADRB2 JAK3 CD274 SPTBN2 CD40LG UBA5 LY6E TMEM240 FSHR AFG3L2 GNB3 IL6 TGM2 POLG CD59 H4C4 SPSB1 NFKBIA
FN1 RPS4X HLA-DPA1 MAPK1 H4C5 LIG4 MDC1 PNKP H1-0 E2F1 U2AF1 STMN2 NFATC1 TTC21B APOE PSMC1 YY1 H4C3 CDKN1A HLA-DRB1 LRRC59 ACAT1 EGFR PRKCG HLA-A
PLB1 APTX KLRC4-KLRK1 IL13 AKT2 CDKL1 MT-ATP6 CCNH BTF3 HLA-DPB1 AAGAB NRF1 ABHD12 TTPA IDH1 FEV FSTL1 FCGRT CP GTF2H3 PML PLA2G4A UPF1 TREX1
